CaMKIgamma
Homo sapiens, KEA3, NetworKIN library

Content: substrates predicted by NetworKIN

Predicted substrates (7):
FLRT3 DUSP1 CDKN1C CCND2 DUSP6 TNIP1 RGS4
